Organism: Macaca mulatta
Source: Gene Ontology annotations
Aspect: molecular function
Evidence codes: IBA biological aspect of ancestor; IEA electronic annotation

Genes annotated directly (3):
- CALCR: enables, IEA
- RAMP1 (receptor activity modifying protein 1): enables, IEA
- CALCRL: enables, IBA; IEA

GO term: calcitonin gene-related peptide receptor activity
Combining with a calcitonin gene-related polypeptide (CGRP) to initiate a change in cell activity.
Identifier: GO:0001635
Synonyms: calcitonin gene-related polypeptide receptor activity; CGRP receptor
Parent terms: is a calcitonin family receptor activity
